# PLSCR1

Organism: Homo sapiens
Source: miEAA, miRTarBase mature

microRNAs (73):
- hsa-miR-10a-5p
- hsa-miR-1224-5p
- hsa-miR-125a-3p
- hsa-miR-1267
- hsa-miR-1288-5p
- hsa-miR-129-5p
- hsa-miR-1295b-3p
- hsa-miR-1304-5p
- hsa-miR-130b-5p
- hsa-miR-132-3p
- hsa-miR-15a-3p
- hsa-miR-18a-3p
- hsa-miR-203b-3p
- hsa-miR-26a-1-3p
- hsa-miR-26a-2-3p
- hsa-miR-30a-5p
- hsa-miR-30b-5p
- hsa-miR-30c-5p
- hsa-miR-30d-5p
- hsa-miR-30e-5p
- hsa-miR-3121-3p
- hsa-miR-3150b-3p
- hsa-miR-3164
- hsa-miR-3183
- hsa-miR-33a-3p
- hsa-miR-367-5p
- hsa-miR-378a-5p
- hsa-miR-3915
- hsa-miR-3934-5p
- hsa-miR-431-5p
- hsa-miR-4326
- hsa-miR-4421
- hsa-miR-4635
- hsa-miR-4680-5p
- hsa-miR-4689
- hsa-miR-4717-5p
- hsa-miR-4723-3p
- hsa-miR-4753-3p
- hsa-miR-4757-5p
- hsa-miR-4762-5p
- hsa-miR-4784
- hsa-miR-506-5p
- hsa-miR-526b-5p
- hsa-miR-5699-3p
- hsa-miR-5701
- hsa-miR-5704
- hsa-miR-574-5p
- hsa-miR-578
- hsa-miR-627-3p
- hsa-miR-628-5p
- hsa-miR-640
- hsa-miR-6731-3p
- hsa-miR-6744-3p
- hsa-miR-6769b-3p
- hsa-miR-6780a-3p
- hsa-miR-6790-3p
- hsa-miR-6817-3p
- hsa-miR-6820-3p
- hsa-miR-6821-3p
- hsa-miR-6858-5p
- hsa-miR-6867-5p
- hsa-miR-6873-3p
- hsa-miR-6878-3p
- hsa-miR-6881-3p
- hsa-miR-6888-5p
- hsa-miR-7110-3p
- hsa-miR-7111-3p
- hsa-miR-7158-3p
- hsa-miR-764
- hsa-miR-7855-5p
- hsa-miR-8055
- hsa-miR-892c-5p
- hsa-miR-99a-5p
